# chemical compound accumulation: increased (leucine)

Organism: Saccharomyces cerevisiae S288C
Source: Saccharomyces Genome Database phenotype annotations

Genes whose perturbation gives this phenotype (9):
- YGL007C-A (uncharacterized protein): null, systematic mutation set PMID:27693354
- SDH5 (succinate dehydrogenase assembly factor SDH5): null, systematic mutation set PMID:27693354
- SYF2 (Syf2p): null, systematic mutation set PMID:27693354
- SWF1 (palmitoyltransferase SWF1): null, systematic mutation set PMID:27693354
- SOD1 (superoxide dismutase SOD1): null, classical genetics PMID:27656112
- LEU4 (2-isopropylmalate synthase LEU4): null, classical genetics PMID:25841022
- PRX1 (thioredoxin peroxidase PRX1): null, systematic mutation set PMID:27693354
- RSM19 (mitochondrial 37S ribosomal protein uS19m RSM19): null, systematic mutation set PMID:27693354
- YRR1 (Yrr1p): null, systematic mutation set PMID:27693354

Parent terms: is a chemical compound accumulation: increased
